Curated Gene Ontology annotations of one organism
Evidence codes: EXP inferred from experiment

DNA (cytosine-5-)-methyltransferase activity (molecular function, GO:0003886)
- hhaIM (Type II methyltransferase M.HhaI): enables, EXP PMID:7899082

Organism: Pseudohaemophilus parahaemolyticus
